Organism: Caenorhabditis elegans
Source: WormEnrichr library GO Molecular Function GeneRIF Predicted zscore
Set type: genes predicted for the term from their co-expression with genes already linked to it

Genes (200):
htp-3, duo-3, spd-5, spd-2, C50F2.2, mcm-3, rif-1.1, pole-1, glp-1, orc-1, ntl-2.2, athp-1, npp-21, K12D12.5, imb-3, ima-2, Y105E8A.21, aptf-3, apr-1, czw-1, hcp-4, hpo-40, imb-2, rga-3, bltp-2,
bath-19, Y119C1A.1, T23H2.3, ztf-20, C49F5.6, hcp-1, sep-1, R119.1, pid-5, K02F6.7, tbcd-1, C30G12.6, usp28, zim-3, hsr-9, lotr-1, npp-14, F31F6.2, gla-3, sas-1, mcm-10, tpp-2, hrde-1, gon-4, zyg-9,
drsh-1, polq-1, npp-6, ufd-3, K05C4.4, scc-1, memi-2, tftc-3, lex-1, C08F8.3, mcm-6, such-1, gld-3, mel-28, cku-70, Y69A2AR.1, Y43E12A.3, rrf-3, memi-1, nos-1, C27F2.7, pgap-1, ego-1, dsb-2, glh-3,
immt-2, H31G24.3, T19B4.5, chs-1, T07C4.3, wdr-5.3, smc-6, ddx-19, ani-1, npp-15, clk-2, C13G5.2, rmh-1, btf-1, F56C9.6, set-24, Y48B6A.10, K11H3.4, him-1, wee-1.3, him-17, nasp-2, parp-1, C17G10.1, aspm-1,
ima-1, ints-2, gsox-1, C28A5.1, srgp-1, T26A5.2, sun-1, rme-2, mcm-2, syp-6, dpf-3, npp-10, puf-8, pold-1, heri-1, nmy-2, nemp-1, hrpk-2, F26G1.1, rtel-1, ints-7, coh-3, smc-5, mcm-3AP, F40F8.11,
tbc-2, ulp-1, ythc-2, brf-1, isw-1, coh-4, ubr-5, drp-1, R10H10.7, tim-1, Y24F12A.1, T24D1.2, nefr-1, snpc-4, msh-2, mip-2, dsh-2, rev-3, cye-1, Y110A7A.9, rnr-1, klp-19, msh-6, crml-1, mcm-4,
F54E12.2, F33E11.3, met-2, smgl-2, eri-1, npp-3, aap-1, athp-2, T16G12.6, gldr-2, lem-3, rcor-1, pash-1, klc-1, mcm-7, citk-2, duo-1, T05F1.2, sumv-1, smc-4, cbd-1, W09D6.1, herd-1, rod-1, ubq-1,
dut-1, spt-16, F56D2.2, icp-1, mre-11, sin-3, C50B6.3, wago-1, rad-50, D1044.6, apc-17, mut-7, apc-1, M116.5, dna-2, F25G6.9, hcf-1, plk-1, R11D1.1, ari-1.4, mip-1, ect-2, ifet-1, hira-1, dom-3

Gene list: 3'-5' DNA helicase activity (GO:0043138)
